Organism: Homo sapiens
Source: ChEA3 tissue library, breast
Content: genes co-expressed with the factor in samples of this tissue

Co-expressed genes (299):
ETV5, HMGA1, IGF2BP2, PHLDA1, SPRY2, TOMM34, ACOT7, RAB34, KCTD14, SPRY4, ETV1, EIF6, FOSL1, EPHA2, ADORA2B, LDHB, COTL1, PFN1, CTNNAL1, CPOX, CLIC1, SRGAP2D, KIFC3, CDC20, LMNB2,
USB1, UBASH3B, SLC43A3, COL13A1, F2RL1, TOX2, HPCAL1, IFRD2, PGM1, SEMA7A, CCNJL, VARS1, HCG4B, MSN, PPP2R5D, CAVIN3, EXT1, TNFRSF21, MAMLD1, TYMS, EVA1A, KIF2C, AURKB, PSAT1, ZNF697,
ARHGAP42, BABAM1, SSRP1, POPDC3, SLC35F2, MTCH1, ITGA3, S100A6, BYSL, AXL, PHC2, SYDE1, C7orf57, CD320, EIF5A, WDR1, FTSJ1, ARHGEF18, DCPS, DUSP6, AATF, CDCA7L, RPS6KA4, HOXD1, GALE,
BCL2L1, MFSD12, NIBAN2, FRMD5, FOXQ1, LRRC20, NCEH1, FXR2, NT5E, PVR, SDHAF3, PHF19, KIFC1, HOXD4, CPNE1, FANCE, E2F7, SH2B3, PPP1R18, CCDC124, ENO1, FAM171A1, POC1A, DRAP1, PSMD13,
DNTTIP1, AC009237.17, AC009238.7, NCAPD2, ARL2, ARHGEF28, AJUBA, NFKBIE, CDC25A, DTYMK, REP15, BCAR3, BAP1, INPP1, LRRC42, CCDC86, TSPO, CDC42EP3, CARS1, STAMBPL1, AGPAT1, ADAM8, MVB12A, COLGALT1, S100A3,
PPP1R14B, CHST11, ABHD8, KRABD1, FOXA2, SRPK1, SPRED1, WDR18, CHCHD6, CAPG, TUBB, MON1A, LARS2, CLTA, PLAU, WDR46, IKBIP, C11orf91, NPAS2, S100A5, CLPP, RAB11FIP5, BTG3, RPL29P23, RAB40A,
CDC42EP2, TUBB4A, NCAPG, ATAD3A, PGBD1, ACSL5, DNMBP, BCAT1, PORCN, AC009237.16, IGFBPL1, RP11-108M9.5, TGM2, CAPN2, MYRF, UCHL3, BDNF, GCNT2, SGTA, SIGMAR1, ANXA5, PTTG1, SEPTIN10, MRPL37, KHSRP,
TBC1D22B, OR10Y1P, PKM, PMEL, MICAL2, CCDC9B, CORO1C, EBNA1BP2, SLC25A1P5, IP6K1, DCUN1D5, BUB1, MANF, LDHA, KCNE5, SHMT2, CDCP1, UBE2M, ROR1, KIF18B, GSTO1, MED27, PALM2AKAP2, RRP9, PTCHD3P1,
SLC16A3, TMEM240, BCL2L12, UBTD1, TMEM92, TOR4A, NUDC, PIMREG, POFUT1, HJURP, C11orf68, TUBB6, EPDR1, RANGAP1, CTC-756D1.1, LMNA, LDLR, MANBAL, NXN, NFE2L3, DUSP5, DOHH, KCNQ5, TNFRSF10B, MRPL34,
RAI14, BSG, MLANA, ACO1, TNIP1, RCN1, HMSD, DCTD, ALG1L5P, GSS, CUTA, HSD17B11, VIM, PPT2, PPIL1, DDA1, QSOX1, OSBPL3, ACTN1, CNN3, RP1-186E20.1, AC007389.1, SMIM13, UBE2E3, ACAT2,
SNX7, CHAF1A, CLDND1, DHX30, DUSP4, LGALS1, PFDN1, SNRPC, PLS3, PGAM1, PGLS, C9orf40, PSMD2, HKDC1, SPINDOC, VPS37B, TCF19, ERRFI1, CCDC85B, HASPIN, SPANXB1, EMP3, FZD2, EIF3I, NPM3,
NCLN, TARS1, NCAPH, RP11-529A4.4, TYR, CKAP2L, FKBP1A, CEP55, MPV17L2, CCRL2, C1QBP, PYGB, DIAPH3, RP11-793I11.1, CLIP4, SNRPB, MAP2K3, FXYD5, NOG, ETHE1, MAP2K2, SH3RF2, DCBLD2, ANKRD1

Transcription factor: ETV4 (ETS variant transcription factor 4)
